Organism: Dictyostelium discoideum
Source: Gene Ontology annotations
Aspect: biological process
Evidence codes: IBA biological aspect of ancestor

Genes annotated directly (1):
- eb1 (microtubule-associated protein EB1): involved in, IBA

Further genes annotated to more specific terms (2):
- DDB_G0287165 (AAA ATPase domain-containing protein)
- pfkA (hypothetical protein)

GO term: regulation of microtubule polymerization or depolymerization
Any process that modulates the frequency, rate or extent of microtubule polymerization or depolymerization by the addition or removal of tubulin heterodimers from a microtubule.
Identifier: GO:0031110
Parent terms: is a regulation of microtubule cytoskeleton organization
Regulates: regulates microtubule polymerization or depolymerization
Child terms with annotated genes: negative regulation of microtubule polymerization or depolymerization (1); positive regulation of microtubule polymerization or depolymerization (1); regulation of microtubule polymerization (1); regulation of microtubule depolymerization (1)
